Organism: Gallus gallus
Source: Gene Ontology annotations
Aspect: biological process
Evidence codes: IBA biological aspect of ancestor; IEA electronic annotation

Genes annotated directly (5):
- UQCR10 (ubiquinol-cytochrome c reductase, complex III subunit X): involved in, IEA; IBA
- UQCR11 (ubiquinol-cytochrome c reductase, complex III subunit XI): involved in, IEA
- UQCRB (ubiquinol-cytochrome c reductase binding protein): involved in, IEA
- UQCRHL (ubiquinol-cytochrome c reductase hinge protein like): involved in, IEA
- UQCRQ (ubiquinol-cytochrome c reductase complex III subunit VII): involved in, IEA; IBA

Genes annotated directly: involved in, IBA (5):
- A0A8V0ZUL9
- CYCS (cytochrome c, somatic)
- CYTB (cytochrome b)
- MT-CYB
- UQCRFS1 (ubiquinol-cytochrome c reductase, Rieske iron-sulfur polypeptide 1)

GO term: mitochondrial electron transport, ubiquinol to cytochrome c
The transfer of electrons from ubiquinol to cytochrome c that occurs during oxidative phosphorylation, mediated by the multisubunit enzyme known as complex III.
Identifier: GO:0006122
Parent terms: is a aerobic electron transport chain; part of mitochondrial ATP synthesis coupled electron transport
